Relations of Homo sapiens GPR119 in curated interaction databases, through Pathway Commons

GPR119 interacts with ASPH (IntAct/BioGRID) [PMID 32296183]; BAG3 (BioGRID) [PMID 23824909]; CMIP (BioGRID) [PMID 33961781]; IFITM3 (BioGRID) [PMID 33961781].